# phosphodiesterase decapping endonuclease activity

Organism: Sus scrofa
Source: Gene Ontology annotations
Aspect: molecular function
Evidence codes: IBA biological aspect of ancestor; IEA electronic annotation

Catalysis of the removal of the cap from an unmethylated 5'-end capped RNA resulting in the release of the entire cap structure (GpppN) and a 5' monophosphorylated RNA.

Genes annotated directly (2):
- NUDT12 (nudix hydrolase 12): enables, IEA
- NUDT16 (nudix hydrolase 16): enables, IBA; IEA

Identifier: GO:1990174
Parent terms: is a RNA endonuclease activity producing 5'-phosphomonoesters, hydrolytic mechanism
